microRNA set: MB21D1
Species: Homo sapiens
Database: miEAA, miRTarBase mature

microRNAs (39):
- hsa-miR-125b-2-3p
- hsa-miR-1277-5p
- hsa-miR-1468-3p
- hsa-miR-197-3p
- hsa-miR-19a-3p
- hsa-miR-19b-3p
- hsa-miR-3155a
- hsa-miR-3155b
- hsa-miR-3173-3p
- hsa-miR-411-5p
- hsa-miR-4428
- hsa-miR-4457
- hsa-miR-4534
- hsa-miR-4653-3p
- hsa-miR-4683
- hsa-miR-4716-5p
- hsa-miR-4767
- hsa-miR-4781-3p
- hsa-miR-4786-5p
- hsa-miR-484
- hsa-miR-513b-5p
- hsa-miR-548ag
- hsa-miR-548ai
- hsa-miR-548aj-5p
- hsa-miR-548aw
- hsa-miR-548ba
- hsa-miR-548f-5p
- hsa-miR-548g-5p
- hsa-miR-548x-5p
- hsa-miR-5587-5p
- hsa-miR-570-5p
- hsa-miR-624-3p
- hsa-miR-6502-3p
- hsa-miR-6514-5p
- hsa-miR-6801-5p
- hsa-miR-6832-5p
- hsa-miR-6888-5p
- hsa-miR-6891-5p
- hsa-miR-8082
